microRNA set: IRAK3
Species: Homo sapiens
Database: miEAA, NPInter mature

microRNAs (1):
- hsa-miR-16-1-3p
